Organism: Caenorhabditis elegans
Source: Alliance of Genome Resources disease annotations
Evidence codes: IEA electronic annotation

Associated genes (1):
- coq-8 (Atypical kinase coq-8, mitochondrial): implicated via orthology, IEA based on COQ8 (Sce), COQ8B (Hsa), Coq8 (Dme)

Disease: nephrotic syndrome type 9
A familial nephrotic syndrome characterized by steroid-resistant proteinuria, hypoalbuminemia and edema with onset in the first or second decade of life that has material basis in homozygous or compound heterozygous mutation in the COQ8B gene on chromosome 19q13.
Identifier: DOID:0080391
Synonyms: ADCK4 & COQ8B-RELATED DISORDERS; COQ8B-RELATED CONDITION; NPHS9
Parent terms: is a autosomal recessive disease; is a familial nephrotic syndrome
